Structure: hyp7
Species: Caenorhabditis elegans
Database: WormBase anatomy annotations
Description: Postembryonic large hypodermal syncytium, hermaphrodite
Identifier: WBbt:0004151
Parent terms: is a hyp7 precursor cell

Genes expressed here (25):
- alx-1 (Apoptosis-linked gene 2-interacting protein X 1): WBPaper00026869
- chw-1 (CHp/Wrch Rho-like protein homolog): WBPaper00047137
- cki-2 (Cyclin-dependent kinase inhibitor domain-containing protein): WBPaper00034720
- dab-1 (PID domain-containing protein): uncertain, WBPaper00006219
- daf-12 (Nuclear hormone receptor HR3;Nuclear hormone receptor family member daf-12): WBPaper00004181
- ddb-1 (DNA damage-binding protein 1): WBPaper00028868
- ect-2 (Protein ECT2): WBPaper00026774
- eff-1 (Protein kinase domain-containing protein): WBPaper00005611
- egl-18 (Putative transcription factor egl-18): WBPaper00005609; WBPaper00006429
- eor-1 (C2H2-type domain-containing protein;Zinc finger protein): WBPaper00005344
- eor-2 (EOR-2): WBPaper00005344
- eps-8 (SAM domain-containing protein;SH3 domain-containing protein): WBPaper00027626
- let-765 (Protein strawberry notch homolog): WBPaper00036029
- lin-12 (lin-12/Notch intracellular domain): WBPaper00003203; WBPaper00002277
- lin-36 (Protein lin-36): WBPaper00003632
- nhr-57 (Nuclear hormone receptor family member nhr-57): WBPaper00056812
- nlp-26 (Neuropeptide-Like Protein): WBPaper00059670
- plx-1 (Sema domain-containing protein): WBPaper00005257; WBPaper00025240
- pry-1 (Axin-like protein pry-1): uncertain, WBPaper00005278
- sel-2 (Putative neurobeachin homolog): WBPaper00028987 | uncertain, WBPaper00005281
- sel-8 (Protein lag-3): uncertain, WBPaper00004207
- smp-1 (Sema domain-containing protein;Semaphorin-1A): WBPaper00025240
- sur-2 (Mediator of RNA polymerase II transcription subunit 23): WBPaper00002286
- vang-1 (Vang-like protein): WBPaper00032129
- vav-1 (Protein vav;Protein vav-1): WBPaper00026909
